Organism: Homo sapiens
Source: Harmonizome dataset HMDB Metabolites of Enzymes
Set type: metabolite
Association: protein-metabolite associations by manual literature curation
Measurement: association by literature curation

Genes (77):
- ABCB4 (ATP binding cassette subfamily B member 4)
- APOA5 (apolipoprotein A5)
- ARFGAP1 (ARF GTPase activating protein 1)
- ATP10A (ATPase phospholipid transporting 10A (putative))
- ATP10B (ATPase phospholipid transporting 10B (putative))
- ATP10D (ATPase phospholipid transporting 10D (putative))
- ATP11A (ATPase phospholipid transporting 11A)
- ATP11B (ATPase phospholipid transporting 11B (putative))
- ATP11C (ATPase phospholipid transporting 11C (ATP11C blood group))
- ATP8A1 (ATPase phospholipid transporting 8A1)
- ATP8A2 (ATPase phospholipid transporting 8A2)
- ATP8B1 (ATPase phospholipid transporting 8B1)
- ATP8B2 (ATPase phospholipid transporting 8B2)
- ATP8B3 (ATPase phospholipid transporting 8B3)
- ATP8B4 (ATPase phospholipid transporting 8B4 (putative))
- ATP9A (ATPase phospholipid transporting 9A)
- BDH1 (3-hydroxybutyrate dehydrogenase 1)
- CEPT1 (choline/ethanolamine phosphotransferase 1)
- CHKA (choline kinase alpha)
- CHPT1 (choline phosphotransferase 1)
- CLC (Charcot-Leyden crystal galectin)
- LCAT (lecithin-cholesterol acyltransferase)
- LPCAT1 (lysophosphatidylcholine acyltransferase 1)
- LPCAT2 (lysophosphatidylcholine acyltransferase 2)
- LPCAT3 (lysophosphatidylcholine acyltransferase 3)
- LRAT (lecithin retinol acyltransferase)
- LYPLA1 (lysophospholipase 1)
- LYPLA2 (lysophospholipase 2)
- MOGAT2 (monoacylglycerol O-acyltransferase 2)
- PCTP (phosphatidylcholine transfer protein)
- PCYT1A (phosphate cytidylyltransferase 1A, choline)
- PCYT1B (phosphate cytidylyltransferase 1B, choline)
- PEBP1 (phosphatidylethanolamine binding protein 1)
- PEBP4 (phosphatidylethanolamine binding protein 4)
- PEMT (phosphatidylethanolamine N-methyltransferase)
- PITPNA (phosphatidylinositol transfer protein alpha)
- PITPNB (phosphatidylinositol transfer protein beta)
- PITPNM1 (phosphatidylinositol transfer protein membrane associated 1)
- PITPNM2 (phosphatidylinositol transfer protein membrane associated 2)
- PITPNM3 (PITPNM family member 3)
- PLA2G10 (phospholipase A2 group X)
- PLA2G12A (phospholipase A2 group XIIA)
- PLA2G12B (phospholipase A2 group XIIB)
- PLA2G15 (phospholipase A2 group XV)
- PLA2G1B (phospholipase A2 group IB)
- PLA2G2A (phospholipase A2 group IIA)
- PLA2G2C (phospholipase A2 group IIC)
- PLA2G2D (phospholipase A2 group IID)
- PLA2G2E (phospholipase A2 group IIE)
- PLA2G2F (phospholipase A2 group IIF)
- PLA2G3 (phospholipase A2 group III)
- PLA2G4A (phospholipase A2 group IVA)
- PLA2G4B (phospholipase A2 group IVB)
- PLA2G4C (phospholipase A2 group IVC)
- PLA2G4D (phospholipase A2 group IVD)
- PLA2G4E (phospholipase A2 group IVE)
- PLA2G4F (phospholipase A2 group IVF)
- PLA2G5 (phospholipase A2 group V)
- PLA2G6 (phospholipase A2 group VI)
- PLB1 (phospholipase B1)
- PLCD3 (phospholipase C delta 3)
- PLD1 (phospholipase D1)
- PLD2 (phospholipase D2)
- PLD3 (phospholipase D family member 3)
- PLD4 (phospholipase D family member 4)
- PLD6 (phospholipase D family member 6)
- PLSCR1 (phospholipid scramblase 1)
- PLSCR2 (phospholipid scramblase 2)
- PLSCR3 (phospholipid scramblase 3)
- PLSCR4 (phospholipid scramblase 4)
- PLSCR5 (phospholipid scramblase family member 5)
- PLTP (phospholipid transfer protein)
- PNPLA6 (patatin like domain 6, lysophospholipase)
- PTDSS1 (phosphatidylserine synthase 1)
- SCGB1A1 (secretoglobin family 1A member 1)
- SGMS1 (sphingomyelin synthase 1)
- SGMS2 (sphingomyelin synthase 2)

Gene list: PC(18:0/22:2(13Z,16Z))
Link: http://www.hmdb.ca/metabolites/HMDB08053
